Organism: Homo sapiens
Source: Harmonizome dataset HPO Gene-Disease Associations
Set type: phenotype
Association: gene-phenotype associations by mapping disease genes to disease phenotypes
Measurement: association by data aggregation

Genes (28):
SLC12A3, ATP7B, KCNJ1, PHEX, ALPL, EXT2, ATP7A, CCR6, IRF5, SLC12A1, MGP, ZMPSTE24, CAV1, WRN, PDGFRB, CCN2, EXT1, ANKH, NOTCH3, AP2S1, HGD, ABCC6, HLA-DRB1, LBR, PTPN11,
GNA11, KIAA0319L, FGF23

Set: abnormality of sharpey fibers
An abnormality of Sharpey's fibers (bone fibers, or perforating fibers), which are a matrix of connective tissue consisting of bundles of strong collagenous fibres connecting periosteum to bone. (Human Phenotype Ontology, HP_0100685)
Link: http://compbio.charite.de/hpoweb/showterm?id=HP:0100685
